Organism: Danio rerio
Source: singleCellBase
Tissue: Retina

Markers, PMID 33004674 (11):
- opn1mw4 (opsin 1 (cone pigments), medium-wave-sensitive, 4)
- cnga3a (cyclic nucleotide gated channel subunit alpha 3a)
- arr3b (arrestin 3b, retinal (X-arrestin))
- thrb (thyroid hormone receptor beta)
- opn1mw1 (opsin 1 (cone pigments), medium-wave-sensitive, 1)
- opn1mw3 (opsin 1 (cone pigments), medium-wave-sensitive, 3)
- Cnga3b
- opn1mw2 (opsin 1 (cone pigments), medium-wave-sensitive, 2)
- opn1sw2 (opsin 1 (cone pigments), short-wave-sensitive 2)
- arr3a (arrestin 3a, retinal (X-arrestin))
- opn1sw1 (opsin 1 (cone pigments), short-wave-sensitive 1)

Cell type: Cones, Retina
Papers: Gene regulatory networks controlling vertebrate retinal regeneration
